Organism: Homo sapiens
Source: Harmonizome dataset HMDB Metabolites of Enzymes
Set type: metabolite
Association: protein-metabolite associations by manual literature curation
Measurement: association by literature curation

Genes (34):
LIPG LPL MOGAT1 SLC27A1 PNLIPRP2 APOE LIPA CPT2 APOA5 MOGAT2 MTTP CPT1B P4HB MGLL CD36 PNPLA4 LIPE DGAT2 PNLIP APOA4 LIPC PNLIPRP1 APOC3 CETP APOA1
DGAT1 CEL MOGAT3 LIPF PNPLA3 CES1 CPT1A APOB PLB1

Gene set: TG(20:4(5Z,8Z,11Z,14Z)/15:0/20:4(5Z,8Z,11Z,14Z))
Link: http://www.hmdb.ca/metabolites/HMDB54023
